# BMS-754807

Organism: Homo sapiens
Source: DGIdb

Targets (9):
- AKT1 (AKT serine/threonine kinase 1): TTD
- AURKB (aurora kinase B): DTC
- AXL (AXL receptor tyrosine kinase): DTC
- IGF1R (insulin like growth factor 1 receptor): inhibitor; ChEMBL, GuideToPharmacology, MyCancerGenome, TALC, TdgClinicalTrial
- INSR (insulin receptor): inhibitor; ChEMBL
- MET (MET proto-oncogene, receptor tyrosine kinase): DTC
- MST1R (macrophage stimulating 1 receptor): DTC
- NTRK1 (neurotrophic receptor tyrosine kinase 1): DTC
- NTRK2 (neurotrophic receptor tyrosine kinase 2): DTC
